Organism: Mus musculus
Source: Enrichr library Allen Brain Atlas 10x scRNA 2021
Set type: marker genes of a cell type
Resource: https://portal.brain-map.org/

Up-regulated or higher (25):
Ankrd55 Cab39l Carmil1 Chrm2 Cited2 Creb3l2 Dnajc27 GM28285 Gpc4 Ifitm10 Kcnk3 Klhl32 Lbh Myo1b Myo1e Phlda1 Ppp3cc Pth2r Ptpre Shroom2 Slco3a1 Slit2 Synm Tmem65 Zfp704

Down-regulated or lower (51):
A230006K03Rik Aplp1 Arln Arpp21 Bcl11a Camk2a Camk4 Cdh2 Cdk14 Cdkl5 Celf5 Chl1 Clstn2 Cnih2 Cplx2 Ctxn1 Dlx6os1 Dscaml1 Epha5 Galnt13 Gas7 GM26848 Gng2 Gpm6b Gpr158
Gria3 Itm2c Lhx6 Maf Marcks Mpped1 Nedd4l Nlgn1 Nmnat2 Nrcam Pak5 Pcsk2 Ppfia2 Ptprg Ptprn Rbfox3 Rgs17 Robo2 Sh3bgrl3 Shank2 Sipa1l1 Gda Slc8a1 Tenm1 Tpt1
Wasf1

Set: Mouse 107 Pvalb
